Organism: Canis lupus familiaris
Source: Gene Ontology annotations
Aspect: molecular function
Evidence codes: IBA biological aspect of ancestor; IEA electronic annotation

Genes annotated directly (1):
- ENG (endoglin): contributes to, IEA

Genes annotated directly: enables, IBA; IEA (7):
GREM2, CHRDL2, SOST, GREM1, LOC102152602, CHRD, NBL1

Genes annotated directly: enables, IEA (10):
CHRDL1 GDF5 SCUBE3 UCMA BMPR2 COMP BMPR1A CER1 HJV TGFBR3

GO term: BMP binding
Binding to a member of the bone morphogenetic protein (BMP) family.
Identifier: GO:0036122
Synonyms: bone morphogenetic protein binding
Parent terms: is a cytokine binding
